Organism: Drosophila melanogaster
Source: FlyBase phenotype annotations (phenotypic class, or the anatomical structure affected)

Genes whose perturbation gives this phenotype (1):
- Tre1 (Trapped in endoderm 1): Tre1<attP> (larval stage) PMID:38096817

Phenotype: embryonic/larval astrocyte-like glial cell
Astrocyte-like glial cell of the embryonic/larval central nervous system. There are approximately 15 of these cells in each brain hemisphere (Omoto et al., 2015) and 6 per ventral nerve cord hemineuromere (Peco et al., 2016) throughout larval development. They appear to endoreplicate and increase in size, then die during metamorphosis (Omoto et al., 2015; Kato et al., 2020).
Identifier: FBbt:00047840
Synonyms: embryonic/larval astrocyte; embryonic/larval astrocyte-like neuropil associated glial cell; embryonic/larval astrocytic glia; embryonic/larval dendritic neuropil associated glial cell; embryonic/larval reticular neuropil associated glial cell; embryonic/larval reticular neuropil-associated glial cell
Parent terms: is a larval neuropil glial cell; is a embryonic/larval lateral glial cell; is a astrocyte-like glial cell
